Organism: Nakaseomyces glabratus CBS 138
Source: Gene Ontology annotations
Aspect: biological process
Evidence codes: IEA electronic annotation

Genes annotated directly (3):
- HDA1 (histone deacetylase HDA1): acts upstream of or within, IEA
- HST1 (HST1): acts upstream of or within, IEA
- RPD3 (histone deacetylase RPD3): acts upstream of or within, IEA

Further genes annotated to more specific terms (25):
ABF1, CAGL0B03333g, CAGL0C03047g, CAGL0D05786g, CAGL0E02585g, CAGL0F05621g, CAGL0F08569g, CAGL0J08030g, CAGL0L11352g, HHT1, HHT2, HHT3, HSC82, HST2, RIF1, RPB2, SGF73, SIN3, SIR2, SIR3, SIR4, STH1, YDJ1, YKU70, YKU80

GO term: heterochromatin formation
An epigenetic gene silencing mechanism in which chromatin is compacted into heterochromatin, resulting in a chromatin conformation refractory to transcription. This process starts with heterochromatin nucleation, its spreading, and ends with heterochromatin boundary formation.
Identifier: GO:0031507
Synonyms: chromatin silencing; chromatin-mediated silencing; establishment of heterochromatin architecture; heterochromatin assembly
Parent terms: is a cellular component assembly; is a negative regulation of gene expression, epigenetic; is a heterochromatin organization
Child terms with annotated genes: regulatory ncRNA-mediated heterochromatin formation (5); heterochromatin boundary formation (6); facultative heterochromatin formation (2); constitutive heterochromatin formation (14)
